# Xanthine dehydrogenase complex

Organism: Homo sapiens
Source: Enrichr library Jensen COMPARTMENTS
Set type: proteins located in a subcellular compartment
Resource: http://compartments.jensenlab.org/

Genes (31):
- AOX1 (aldehyde oxidase 1)
- CASP1 (caspase 1)
- CEL (carboxyl ester lipase)
- DEGS1 (delta 4-desaturase, sphingolipid 1)
- FES (FES proto-oncogene, tyrosine kinase)
- FH (fumarate hydratase)
- FLT3 (fms related receptor tyrosine kinase 3)
- FLT3LG (fms related receptor tyrosine kinase 3 ligand)
- GLUL (glutamate-ammonia ligase)
- GOT1 (glutamic-oxaloacetic transaminase 1)
- GOT2 (glutamic-oxaloacetic transaminase 2)
- GRIN1 (glutamate ionotropic receptor NMDA type subunit 1)
- HPRT1 (hypoxanthine phosphoribosyltransferase 1)
- ISCU (iron-sulfur cluster assembly enzyme)
- MC1R (melanocortin 1 receptor)
- MDH1 (malate dehydrogenase 1)
- MFGE8 (milk fat globule EGF and factor V/VIII domain containing)
- NOC2L (NOC2 like nucleolar associated transcriptional repressor)
- PHGDH (phosphoglycerate dehydrogenase)
- PNP (purine nucleoside phosphorylase)
- PPAT (phosphoribosyl pyrophosphate amidotransferase)
- PRPS2 (phosphoribosyl pyrophosphate synthetase 2)
- PTGIR (prostaglandin I2 receptor)
- RASEF (RAS and EF-hand domain containing)
- RPS14 (ribosomal protein S14)
- SHMT1 (serine hydroxymethyltransferase 1)
- SHMT2 (serine hydroxymethyltransferase 2)
- THBD (thrombomodulin)
- TPI1 (triosephosphate isomerase 1)
- TRIM33 (tripartite motif containing 33)
- XDH (xanthine dehydrogenase)
